Organism: Xenopus tropicalis
Source: Alliance of Genome Resources disease annotations
Evidence codes: IEA electronic annotation

Associated genes (1):
- spout1 (SPOUT domain containing methyltransferase 1): implicated via orthology, IEA based on SPOUT1 (Hsa)

Disease: neurodevelopmental disorder with poor growth, seizures, and brain abnormalities
An autosomal recessive intellectual developmental disorder characterized by poor overall growth with short stature and microcephaly, motor and speech delay, and mild-to-severely impaired intellectual development that has material basis in homozygous or compound heterozygous mutation in the SPOUT1 gene on chromosome 9q34.
Identifier: DOID:0070814
Synonyms: NEDGSB; SPOUT1-related disorder
Parent terms: is a autosomal recessive intellectual developmental disorder
